protein oligomerization
Homo sapiens, Harmonizome dataset GO Biological Process Annotations 2015

The process of creating protein oligomers, compounds composed of a small number, usually between three and ten, of component monomers; protein oligomers may be composed of different or identical monomers. Oligomers may be formed by the polymerization of a number of monomers or the depolymerization of a large protein polymer. (Gene Ontology, GO_0051259)

Link: http://amigo.geneontology.org/amigo/term/GO:0051259
Set type: biological process

Genes (366):
AASS, ACACA, ACACB, ACADL, ACADS, ACAT1, ACHE, ACOT13, ACTN2, ACVRL1, ADIPOQ, ADSL, AHNAK, AKR1C1, ALAD, ALDH5A1, ALDOA, ALDOC, ALOX5AP, AMFR, ANGPTL4, ANXA2, ANXA6, AQP11, AQP4,
AR, ARG1, ASIC1, ATG16L1, ATL1, ATL2, ATL3, ATP5IF1, AXIN1, BAG4, BAX, BCL10, BID, BIRC2, BIRC3, BLM, BRAF, BRK1, C1QL2, C1QTNF1, C1QTNF2, C1QTNF3, C1QTNF6, C1QTNF7, CAB39,
CALHM1, CAMK2D, CAMK2G, CASP8, CAT, CAV1, CAV2, CBR4, CCDC88C, CCL5, CDA, CDH1, CEP57, CHMP2A, CHMP4A, CHMP4B, CHP1, CHRNA2, CHRNB2, CHRNB3, CLPP, CNGB1, COL1A1, COL1A2, COL6A1,
COL6A2, COLEC12, CPSF6, CPSF7, CPT1A, CRTC1, CRTC2, CRTC3, CRYAB, CRYZ, CTH, CTNNA1, CTNNB1, CUTC, DCTPP1, DCXR, DECR1, DGKD, DGKH, DHPS, DHRS4, DNM1L, DPAGT1, DPYS, DPYSL3,
ECT2, EHD1, EHD3, EHD4, EIF2AK3, EVL, FADD, FAS, FBP1, FGFRL1, FIS1, GCH1, GCHFR, GFPT1, GJA1, GJA5, GJA8, GLRB, GLS, GLUL, GNMT, GOPC, GPX3, GRB2, GRHPR,
GRIN1, H3-4, HACL1, HAO2, HBB, HBE1, HGSNAT, HMGCL, HMGCR, HMOX1, HPRT1, HRAS, HSCB, HSF4, IDE, IGF1R, IGHMBP2, ILK, IMPDH2, INSR, IRAK1, ITPR3, JUP, KCNA1, KCNA10,
KCNA2, KCNA3, KCNA4, KCNA5, KCNA6, KCNA7, KCNAB2, KCNB1, KCNB2, KCNC1, KCNC2, KCNC3, KCNC4, KCND1, KCND2, KCND3, KCNF1, KCNG1, KCNG2, KCNG3, KCNG4, KCNH7, KCNJ10, KCNJ12, KCNJ2,
KCNRG, KCNS1, KCNS2, KCNS3, KCNV1, KCNV2, KCTD1, KCTD10, KCTD11, KCTD12, KCTD13, KCTD14, KCTD15, KCTD16, KCTD17, KCTD18, KCTD19, KCTD2, KCTD20, KCTD21, KCTD3, KCTD4, KCTD5, KCTD6, KCTD7,
KCTD8, KCTD9, LCN2, LGI1, LIMS1, LNX1, LNX2, LONP1, LRP4, MAGI2, MALT1, MAP2K1, ME1, MED24, MFF, MGST1, MICU1, MIF, MLC1, MLKL, MTMR2, MUC20, NACC1, NACC2, NAXE,
NBR1, NLGN1, NLRC4, NLRP3, NOD1, NOD2, NOL3, NPM1, NPM2, NUDT21, OAT, OLFM1, OLFM4, OTC, OXA1L, P2RX1, P2RX2, P2RX3, P2RX4, P2RX6, P2RX7, PANX1, PANX2, PANX3, PCBD1,
PCBD2, PDSS1, PDSS2, PEX11B, PEX14, PFKL, PFKM, PKD2L1, PLN, PNPT1, POLQ, PPAT, PPP2CA, PPP5C, PRF1, PRKAA1, PRKAB1, PRKAG1, PRKCZ, PRND, PRNP, QPRT, RAD51, RBMX, RIPK1,
RIPK3, RPS19, RRM1, RRM2, RXRA, RXRG, RYR3, S100A10, SAMHD1, SBF2, SCARA5, SCUBE1, SCUBE3, SEPTIN11, SEPTIN7, SEPTIN9, SFTPC, SH3GLB1, SHARPIN, SHKBP1, SHMT1, SHMT2, SKI, SLC1A1, SLC22A1,
SLC22A6, SLC34A1, SLC6A1, SLC6A4, SLC9A1, SMARCAD1, SNX2, SOD2, SPAG9, SPAST, SPTBN5, SQSTM1, SRR, ST13, STK11, STOM, STOML2, STX2, STXBP3, SYT1, TAF10, TEK, TGM2, TGM3, THG1L,
TK1, TMED10, TNFAIP1, TNFAIP3, TNFRSF1A, TNFRSF9, TNFSF11, TOR1A, TOR1B, TOR2A, TP53, TP63, TP73, TRADD, TRAF2, TRIM21, TRIM22, TRIM27, TRIM28, TRIM34, TRIM4, TRIM6, TRIM72, TRMT61B, TRPM8,
TRPV5, TSC1, TSC2, TWNK, TYSND1, UPK1A, USP16, UXS1, VASP, VCP, VWA2, VWF, WDCP, WIZ, YWHAB, ZBTB1
